Organism: Nakaseomyces glabratus CBS 138
Source: Gene Ontology annotations
Aspect: molecular function
Evidence codes: IEA electronic annotation

Genes annotated directly: enables, IEA (5):
- CAGL0A04829g
- CAGL0B00726g
- CAGL0M00682g
- GLK1
- HXK2 (HXK2)

GO term: D-glucose binding
Binding to D-enantiomers of glucose.
Identifier: GO:0005536
Parent terms: is a monosaccharide binding
